# asperger syndrome

Organism: Homo sapiens
Source: Harmonizome dataset GWASdb SNP-Disease Associations
Set type: disease
Association: gene-disease associations by manual GWAS curation
Measurement: genetic association by data aggregation from genome-wide association and other genetic association studies

An autism spectrum disorder that is characterized by significant difficulties in social interaction, along with restricted and repetitive patterns of behavior and interests. It differs from other autism spectrum disorders by its relative preservation of linguistic and cognitive development. (Human Disease Ontology, DOID_0050432)

Genes (24):
NTM FHIT RASGRP4 SLTM TTI1 FAM171A1 SKAP1 KLHDC10 TSHZ1 GANC THBS4 MYO5B JPH4 BCAS3 APOBEC4 RNF111 TMEM132B RIMS2 GFRA1 CEP78 RGL1 ADGB TGFB1 ATMIN

Link: http://jjwanglab.org/gwasdb/gwasdb2/gwasdb2/go_trait/DOID:0050432
